# X-linked deafness 6

Organism: Danio rerio
Source: Alliance of Genome Resources disease annotations
Evidence codes: IEA electronic annotation

An X-linked nonsyndromic deafness characterized by severe bilateral sensorineural hearing loss with cochlear malformation in males and mild to moderate hearing loss in females with later onset that has material basis in mutation in the COL4A6 gene on chromosome Xq22.3.

Associated genes (1):
- col4a6 (collagen, type IV, alpha 6): implicated via orthology, IEA based on COL4A6 (Hsa)

Identifier: DOID:0111740
Synonyms: COL4A6-RELATED CONDITION; DEAFNESS, X-LINKED 6; DFNX6; HEARING LOSS, X-LINKED 6
Parent terms: is a X-linked nonsyndromic deafness
